GO term: pattern specification process
Species: Dictyostelium discoideum
Database: Gene Ontology annotations
Description: Any developmental process that results in the creation of defined areas or spaces within an organism to which cells respond and eventually are instructed to differentiate.
Identifier: GO:0007389
Parent terms: is a multicellular organismal process; part of multicellular organism development
Aspect: biological process
Evidence codes: IMP mutant phenotype

Genes annotated directly (1):
- ampA (adhesion modulation protein A): acts upstream of or within, IMP PMID:11973270
